Organism: Homo sapiens
Source: Enrichr library HumanCyc 2016
Set type: genes taking part in a curated pathway
Resource: http://humancyc.org/

Genes (13):
ACSL1, ACSL3, ACSL4, ACSL5, ACSL6, ACSM1, ACSM3, ACSM4, ACSM5, ACSM6, ELOVL5, FADS1, FADS2

Gene set: icosapentaenoate biosynthesis II (metazoa) Homo sapiens PWY-7049
